PMC2873801__F4
Homo sapiens, Harmonizome dataset PFOCR Pathway Figure Associations 2023

Relationships between differentially expressed miRNAs, putative target genes, and functions (Pathway Figure Optical Character Recognition, )

Study: PMC2873801
Link: https://pfocr.wikipathways.org/figures/PMC2873801__F4.html
Set type: pathway

Genes (29):
- BATF (basic leucine zipper ATF-like transcription factor)
- AMPD3 (adenosine monophosphate deaminase 3)
- CTSH (cathepsin H)
- MNT (MAX network transcriptional repressor)
- LDLR (low density lipoprotein receptor)
- IGLL1 (immunoglobulin lambda like polypeptide 1)
- BCL2 (BCL2 apoptosis regulator)
- ARHGDIB (Rho GDP dissociation inhibitor beta)
- MMP10 (matrix metallopeptidase 10)
- PLK2 (polo like kinase 2)
- CLIC1 (CLIC family member 1)
- ALPK2 (alpha kinase 2)
- LAMA1 (laminin subunit alpha 1)
- LY9 (lymphocyte antigen 9)
- NMI (N-myc and STAT interactor)
- GLDC (glycine decarboxylase)
- NNT (nicotinamide nucleotide transhydrogenase)
- ASS1 (argininosuccinate synthase 1)
- NDP (norrin cystine knot growth factor NDP)
- ELF3 (E74 like ETS transcription factor 3)
- ZBTB10 (zinc finger and BTB domain containing 10)
- ATF3 (activating transcription factor 3)
- SPRY1 (sprouty RTK signaling antagonist 1)
- PLAC8 (placenta associated 8)
- PDE4DIP (phosphodiesterase 4D interacting protein)
- OTUD4 (OTU deubiquitinase 4)
- ADM (adrenomedullin)
- GPHN (gephyrin)
- TCEAL2 (transcription elongation factor A like 2)
